SHPK
Homo sapiens, miEAA, miRTarBase mature

microRNAs (19):
hsa-miR-124-3p hsa-miR-2115-5p hsa-miR-3180-5p hsa-miR-3670 hsa-miR-452-5p hsa-miR-4659a-3p hsa-miR-4659b-3p hsa-miR-4676-3p hsa-miR-516a-3p hsa-miR-516b-3p hsa-miR-520a-5p hsa-miR-525-5p hsa-miR-615-3p hsa-miR-627-3p hsa-miR-6728-3p hsa-miR-6875-3p hsa-miR-7162-5p hsa-miR-892c-3p hsa-miR-943
